collecting duct epithelium
Mus musculus, Alliance of Genome Resources curated wild-type expression

Identifier: EMAPA:37885
Parent terms: part of collecting duct
Aspect: anatomical structure

Genes expressed here (2):
- Adgrg6 (adhesion G protein-coupled receptor G6): (TS28, knock-in reporter) PMID:31215653
- Nepn (nephrocan): (TS28, immunohistochemistry) PMID:16990280
